Organism: Homo sapiens
Source: Probes & Drugs

Targets (13):
- HPGD (15-hydroxyprostaglandin dehydrogenase): biochemical pActivity 5.1
- RECQL (RecQ like helicase): biochemical pActivity 6.0
- FBXO3 (F-box protein 3): biochemical pActivity 5.25
- MAPT (microtubule associated protein tau): biochemical pActivity 5.3
- TDP1 (tyrosyl-DNA phosphodiesterase 1): biochemical pActivity 6.4
- HSD17B10 (hydroxysteroid 17-beta dehydrogenase 10): biochemical pActivity 4.8
- BLM (BLM RecQ like helicase): biochemical pActivity 4.95
- ALOX15 (arachidonate 15-lipoxygenase): biochemical pActivity 4.8
- ALDH1A1 (aldehyde dehydrogenase 1 family member A1): biochemical pActivity 4.55
- KDM4E (lysine demethylase 4E): biochemical pActivity 5.5
- KMT2A (lysine methyltransferase 2A): biochemical pActivity 4.4
- APEX1 (apurinic/apyrimidinic endodeoxyribonuclease 1): biochemical pActivity 5.95
- MEN1 (menin 1): biochemical pActivity 4.4

Compound: IRIGENOL HEXAACETATE
